# RP11-284N8.3

Organism: Homo sapiens
Source: miEAA, NPInter mature

microRNAs (20):
- hsa-miR-429
- hsa-miR-30b-3p
- hsa-miR-6835-3p
- hsa-miR-23a-3p
- hsa-miR-130a-3p
- hsa-miR-542-3p
- hsa-miR-4500
- hsa-miR-10b-3p
- hsa-miR-30d-3p
- hsa-miR-200b-5p
- hsa-miR-23c
- hsa-miR-339-5p
- hsa-miR-142-3p
- hsa-miR-409-5p
- hsa-miR-30e-3p
- hsa-miR-23b-3p
- hsa-miR-4458
- hsa-miR-10a-3p
- hsa-miR-200c-3p
- hsa-miR-28-3p
